# AGE-RELATED COGNITIVE DECLINE (ATTENTION/PROCESSING SPEED) (SLOPE OF Z-SCORES)

Organism: Homo sapiens
Source: Enrichr library GWAS Catalog 2025
Set type: genes mapped to variants associated with a trait
Resource: https://www.ebi.ac.uk/gwas

Genes (14):
ADGRB1, ARC, CCM2L, CDCA7, EXOC6, HHEX, ID4, NALCN, OPCML, PRR23E, RAI14, TEK, WDFY2, WFIKKN2
